Organism: Homo sapiens
Source: DGIdb

Targets (4):
- ADORA3 (adenosine A3 receptor): agonist, inhibitor; GuideToPharmacology
- ADORA1 (adenosine A1 receptor): inhibitor; GuideToPharmacology
- ADORA2B (adenosine A2b receptor): inhibitor; GuideToPharmacology
- ADORA2A (adenosine A2a receptor): inhibitor; GuideToPharmacology

Compound: MRE 3008F20
